PD227892
Homo sapiens, Probes & Drugs

Targets (4):
- FFP: biochemical pActivity 4.85
- MAPT (microtubule associated protein tau): biochemical pActivity 5.15
- MCL1 (MCL1 apoptosis regulator, BCL2 family member): biochemical pActivity 5.47
- TGR: biochemical pActivity 4.25
